Organism: Homo sapiens
Source: TransmiR v3, literature

Activated microRNAs (1):
- hsa-mir-340: Lovo, ChIP; PMID 33530829

Regulated microRNAs, direction not stated (1):
- hsa-mir-122: PMID 19617899

Transcription factor: FOXA1 (forkhead box A1)
